galactosylceramide biosynthetic process
Danio rerio, Gene Ontology annotations

The chemical reactions and pathways resulting in the formation of galactosylceramides, any composed of a ceramide backbone covalently linked to a galactose. The galactose can be sulfated or further elongated with one more monosaccharide often a sialic acid.

Identifier: GO:0006682
Synonyms: gala-series glycosphingolipid biosynthesis; galactosylceramide anabolism; galactosylceramide biosynthesis; galactosylceramide formation; galactosylceramide synthesis
Parent terms: is a galactosylceramide metabolic process; is a glycosphingolipid biosynthetic process; is a galactolipid biosynthetic process; is a ceramide biosynthetic process
Aspect: biological process
Evidence codes: IBA biological aspect of ancestor

Genes annotated directly (1):
- gal3st1b (galactose-3-O-sulfotransferase 1b): involved in, IBA
